Organism: Homo sapiens
Source: miEAA, NPInter mature

microRNAs (7):
- hsa-miR-150-3p
- hsa-miR-1913
- hsa-miR-324-3p
- hsa-miR-4313
- hsa-miR-432-3p
- hsa-miR-545-3p
- hsa-miR-650

microRNA set: SLC16A2
